# RERGL

Organism: Homo sapiens
Source: miEAA, NPInter mature

microRNAs (2):
- hsa-miR-3159
- hsa-miR-146a-3p
